Organism: Homo sapiens
Source: ChEA3 tissue library, osteoblast
Content: genes co-expressed with the factor in samples of this tissue

Co-expressed genes (300):
ZBTB40, ZNF75D, PIKFYVE, NSD1, ZC3H11A, ARHGEF11, UBR4, MIA3, ZNF558, UBR2, SMG1, UVSSA, NSD3, MTMR3, UBN2, SF3B1, EP300, NOTCH2, CRAMP1, ZKSCAN8, KANSL1, ECPAS, RGL4, DENND11, DYRK1A,
SETD5, SP1, ARHGEF12, HPS4, ZNF234, RBM33, ZNF263, TMEM184C, HECTD1, ZBTB43, NUFIP2, AGO4, ZSCAN25, ANKRD17, INPP4A, CBFA2T2, CMTR2, HECTD4, ZNF224, ZNF594, STAG3, MED13L, REV1, ZNF615, DDX17,
ZNF318, SETDB1, UBR5, TNRC6A, PAXBP1, ZNF623, WASH5P, VPS13D, TP53BP1, RBM39, LRRC37A16P, TSC1, WDR19, DDI2, REV3L, TBC1D14, TTBK2, PCF11, SNRK, PEX1, CDK13, WDR35, DGKE, TMEM248, PLXNA1,
NR2C2, WDR11, JMY, GTF2I, RAF1, ZNF780B, KIRREL1, ZNF879, TEP1, GPBP1L1, SH3GL1P1, PLEKHM3, FBXW2, NFATC3, USP24, ZNF74, SRGAP2, ZNF658, CLCN6, NBPF12, TRAPPC11, KMT2C, ZNF81, RBM5, ZNF514,
TAF1, GON4L, SETD2, ZRANB1, PRR14L, BRD10, PUM1, SPG11, BPTF, SZT2, PLEKHA8, KRIT1, UBE4A, CREBZF, BTAF1, ZNF354C, NF1, KIF27, RUFY3, SETX, ZNF621, MKLN1, ZNF181, ATG2B, HERC2,
MPDZ, MED13, MRPS31P5, MAN1A1, NINL, DOP1A, MARK3, SUDS3, MED23, MCC, ATAD2B, ANKRD13B, KIDINS220, ZNF182, SHPRH, ZNF783, ITSN2, CIPC, TASOR2, KLHL36, GAPDHS, ARID1B, TMCC1, ZKSCAN1, RAPGEF2,
SPIN1, TRAPPC10, ZZEF1, RBM12B, MACF1, SNX19, GATAD1, WDR27, NCOR1, OSBPL7, NCOA1, ZNF333, SPTAN1, TTN, ZNF549, ICE1, SMAD4, ZNF852, HMBOX1, MAVS, ANKIB1, BLTP1, PDXDC2P, ASAP3, CHD8,
POMT1, MON2, ZNF12, FNBP4, PPP4R3A, CRTC3, RALGAPA1, NPIPB4, USP38, RANBP2, ANKRD10, ADAM17, ASH1L, TRIM4, EFCAB14, YTHDC2, AASS, MLH3, RCBTB1, TOGARAM1, SPTBN1, TARBP1, ZNF638, DSTYK, RAB11FIP1P1,
ZFP41, TUT4, USP34, ZXDC, TRAPPC8, STAT2, GAPVD1, SUN1, DCAF17, LRRC37A2, ZNF236, KMT2A, TASOR, GCC1, ZNF655, IFT172, SLC25A27, LMTK2, LONP2, CEP164, ULK2, ARNT, DIDO1, RHOBTB1, ZSCAN23,
ZZZ3, SAXO6, ZNF304, VDAC1P8, ZNF529, ZNF510, UBN1, RPL32P3, PDS5A, ARHGAP12, RNF213, ADAMTS10, DNAH1, TNKS2, TEAD1, QRICH2, GIGYF1, ZFYVE16, PKD1P6, SESTD1, ZXDA, TP53INP1, ZSCAN12, FKBP9, ANKRD16,
IFT140, TRIP12, ZNF45, TTC28, DLG5, WDFY3, APOL6, SOCS7, KCTD3, INVS, ZBTB37, CYP39A1, ZYG11B, PIP4K2B, ZNF112, ADCY9, ZNF227, KANSL3, FRS2, ATXN1L, ARID4B, THOC2, DGKQ, MAF, RASGEF1B,
AMER1, MARCHF8, ZNF776, VPS50, ZNF436, CICP14, TUT7, NBPF1, PAN3, ZNF417, SFSWAP, ATMIN, VWA8, CHD4, ZFAND4, ZNF17, LHX4, SCARB2, RESF1, INO80, TTC14, KDM5A, VPS13B, ZFYVE9, CHD6

Transcription factor: ZSCAN29 (zinc finger and SCAN domain containing 29)
